Set: KCTD12
Species: Homo sapiens
Database: Harmonizome dataset Pathway Commons Protein-Protein Interactions
Description: potassium channel tetramerization domain containing 12.  (NCBI Entrez Gene Database, 115207)
Link: http://www.ncbi.nlm.nih.gov/gene/115207
Set type: interacting protein
Association: protein-protein associations from low-throughput or high-throughput protein-protein interaction data
Measurement: association by data aggregation

Genes (874):
AARS1 ABCD1 ACLY ACOT8 ACOT9 ACTG1 ACTG2 ACTN1 ACTN2 ACTN3 ACTN4 ADK AFG3L2 AGBL1 AGL AGPAT5 AHCY AHNAK AIFM1 AIMP1 AIMP2 AKAP1 AKAP8 ALAD ALDH18A1
ALDH1L2 ALDH2 ALYREF ANXA2 AP1B1 AP2B1 AP3B1 APEH API5 ARAP1 ARHGAP4 ARHGEF2 ARHGEF7 ASPH ATAD1 ATAD3A ATAD3C ATG5 ATG7 ATL3 ATP1A1 ATP1A2 ATP1A3 ATP1A4 ATP2A1
ATP2A2 ATP2A3 ATP2B1 ATP2B2 ATP2B3 ATP2B4 ATP4A ATP5F1A ATP5F1B ATP5F1C ATP5F1D ATP5PB ATP5PD ATP5PO ATP6V1A ATP6V1B2 ATP6V1H ATXN10 ATXN2L AUH BABAM2 BAG6 BCAS2 BCLAF1 BMS1
BUB3 BUD23 BUD31 BYSL BZW2 C19orf53 C1QBP CAMK2D CAMK2G CAND1 CANX CAP1 CAPN2 CAPRIN1 CAPZA1 CARD9 CARS1 CAT CAVIN1 CAVIN3 CCAR1 CCDC86 CCDC88C CCT2 CCT3
CCT4 CCT5 CCT6A CCT7 CCT8 CDC37 CDC42 CDC5L CDK2AP1 CELF1 CHCHD1 CHD3 CHERP CHI3L1 CHLSN CHTF18 CIRBP CKAP4 CKAP5 CLGN CLTC CNOT10 CNOT11 CNOT3 CNP
COL17A1 COLGALT1 COPA COPB1 COPB2 COPE COPG1 COPG2 CORO7 CPSF1 CPSF2 CPSF6 CPSF7 CPT1A CRYBG1 CSDE1 CSE1L CSTF1 CSTF2 CSTF3 CTCF CTNND1 CTPS1 CTPS2 CUL3
CUL4A CUL4B CYFIP1 CYFIP2 CYRIA CYRIB DAP3 DARS1 DARS2 DAZAP1 DBR1 DCTN2 DDB1 DDOST DDRGK1 DDX1 DDX17 DDX18 DDX21 DDX23 DDX27 DDX28 DDX3X DDX46 DDX47
DDX5 DDX50 DDX54 DDX56 DDX6 DHCR24 DHCR7 DHX15 DHX16 DHX9 DIS3 DKC1 DLST DNAJA1 DNAJA2 DNAJC13 DNAJC9 DNM1 DNM1L DNM2 DNM3 DNPEP DOCK8 DPY30 DPYSL2
DRG1 DYNC1I2 DYNC1LI2 EEF1B2 EEF1D EEF1E1 EEF1G EEF2 EFTUD2 EHHADH EIF1B EIF2S1 EIF2S2 EIF2S3 EIF3A EIF3B EIF3C EIF3D EIF3E EIF3F EIF3G EIF3H EIF3I EIF3K EIF3L
EIF3M EIF4A1 EIF4A2 EIF4B EIF4G1 EIF4G3 EIF4H ELAVL1 ELMO2 EMG1 EPB41L1 EPRS1 ERGIC3 ERH ERLIN1 ERLIN2 ERP44 ESF1 ESYT1 ESYT2 EWSR1 EXOC5 EXOSC4 EXOSC5 EXOSC6
FAF2 FAM120A FAR1 FASN FASTKD2 FBL FDFT1 FGFBP1 FIP1L1 FKBP8 FLNC FMR1 FUBP1 FUBP3 FUS FXR1 G3BP1 G3BP2 GABBR2 GABPA GALK1 GARS1 GART GEMIN5 GFPT1
GFPT2 GMPS GNA12 GNA13 GNAI2 GNAI3 GNAL GNAO1 GNAS GNAT3 GNE GNL2 GNL3 GPATCH4 GRK2 GRK3 GRWD1 GTF2I GTF3C1 GTF3C2 GTF3C4 GTF3C5 GTPBP10 GVINP1 H1-1
H1-10 H1-2 H1-3 H1-4 H1-5 H4C6 HACD3 HADHA HADHB HARS1 HARS2 HAT1 HDLBP HEATR3 HEXIM1 HLA-B HMGB2 HNRNPA0 HNRNPA1 HNRNPA2B1 HNRNPA3 HNRNPAB HNRNPC HNRNPD HNRNPDL
HNRNPF HNRNPH1 HNRNPH3 HNRNPK HNRNPL HNRNPM HNRNPR HNRNPU HNRNPUL2 HP1BP3 HPSE HSD17B4 HSP90AA1 HSP90AA2P HSP90AA4P HSP90AB1 HSP90AB2P HSP90AB4P HSP90B1 HSPA1B HSPA8 HSPA9 HSPD1 HTATSF1 IARS1
IDH1 IDH2 IFI16 IGF2BP2 IGF2BP3 IKBIP IKBKB IKBKG ILF2 ILF3 ILKAP IMMT IMP3 IMPDH2 IPO5 IPO7 IPO8 IPO9 IQGAP1 ITGB2 KARS1 KHDRBS1 KHSRP KIF5A KIF5B
KIF5C KLC1 KPNA1 KPNA2 KPNB1 KTN1 LAD1 LAMA5 LANCL1 LARP1 LARP4 LARS1 LCP1 LDHA LDHB LIG3 LIN7C LMAN2 LMNA LPCAT1 LPCAT2 LRPPRC LRRC59 LRRC8C LSG1
LSM14A LSM2 LSM3 LSM6 LSM7 LYAR M6PR MAGT1 MAP1B MAP1S MAP4 MAPK1 MARCKS MARK2 MARS1 MATR3 MCC MCM2 MCM3 MCM4 MCM5 MCM6 ME2 MED1 MGME1
MICU1 MICU2 MOGS MPG MPHOSPH10 MRM1 MRPL11 MRPL12 MRPL15 MRPL18 MRPL40 MRPL41 MRPL48 MRPL9 MRPS11 MRPS12 MRPS14 MRPS15 MRPS16 MRPS17 MRPS18B MRPS18C MRPS2 MRPS23 MRPS26
MRPS27 MRPS28 MRPS31 MRPS34 MRPS35 MRPS7 MRPS9 MSH2 MTA2 MTDH MTFMT MTHFD1 MTREX MYBBP1A MYH9 MYO1E MYO1F NAA38 NAP1L1 NARS1 NARS2 NAT10 NCAPD3 NCAPG NCKAP1L
NCSTN NDUFS1 NEK9 NELFB NELFE NIBAN1 NIPSNAP1 NOA1 NOC2L NOC3L NOC4L NOLC1 NOM1 NOMO1 NONO NOP14 NOP16 NOP53 NOP56 NOP9 NPM1 NRDC NSF NSUN2 NUCLEOLIN
NUDT21 NUFIP2 NUSAP1 NXF1 OGDH OGDHL OLA1 OPLAH OSBP OTULINL PABPC1 PABPC3 PABPC4 PABPN1 PAICS PARP1 PCBP1 PCBP2 PDCD6IP PDHA1 PDHB PDIA6 PES1 PFKL PFKP
PHF5A PHGDH PKP3 PLAA PLCD3 PLEC PLIN3 PLK1 PLOD1 PLOD3 PLRG1 PLS1 PLS3 PNO1 PNPLA6 POLD1 POLD3 POLDIP3 POLR1A POLR1C POLR1G POLR2A POLR2B POLR2C POLR2D
POLR2E POLR2H POLR2I POLR3C POLRMT POP1 PPA2 PPIG PPIL4 PPP1CA PPP1CB PPP1CC PPP1R10 PPP2CB PPP2R2A PPT1 PRKACA PRKACB PRKAG1 PRKCD PRKDC PRMT1 PRMT5 PRPF19 PRPF3
PRPF31 PRPF4 PRPF6 PRPF8 PRR4 PRRC2C PSMC3 PSMC4 PSMC5 PSMC6 PSMD1 PSMD11 PSMD12 PSMD13 PSMD14 PSMD2 PSMD3 PSMD6 PSMD7 PSPC1 PTBP1 PTBP3 PTCD3 PTK2B PTRH2
PUF60 PUM3 PUS1 PYCR3 QARS RANBP2 RANBP6 RARS1 RARS2 RASSF5 RBBP4 RBM14 RBM15 RBM17 RBM19 RBM26 RBM27 RBM3 RBM39 RBM42 RBMX RECQL RELA RFC2 RFC4
RIPK2 RNH1 RNPEP RPL10 RPL15 RPL17 RPL18 RPL19 RPL21 RPL22 RPL23 RPL23A RPL24 RPL26 RPL26L1 RPL27 RPL27A RPL3 RPL31 RPL32 RPL35 RPL36 RPL36A RPL38 RPL4
RPL5 RPL6 RPL7 RPL7A RPL8 RPLP0 RPLP1 RPLP2 RPN1 RPP38 RPS10 RPS11 RPS12 RPS13 RPS14 RPS15 RPS15A RPS17 RPS18 RPS2 RPS23 RPS24 RPS25 RPS26 RPS27
RPS28 RPS29 RPS3 RPS3A RPS4X RPS6 RPS6KA1 RPS6KA2 RPS6KA3 RPS7 RPS8 RPS9 RPSA RRM1 RRP12 RRS1 RSL1D1 RTCA RTCB RTRAF S100A10 SAFB2 SART1 SART3 SCAMP3
SCCPDH SCFD2 SCYL1 SDAD1 SDHA SEC23B SEC63 SEPTIN2 SEPTIN7 SEPTIN9 SERBP1 SERPINB8 SERPINH1 SF3A1 SF3A2 SF3A3 SF3B1 SF3B2 SF3B3 SF3B4 SF3B5 SFPQ SFXN3 SGPL1 SH3BP1
SHMT2 SHTN1 SLC1A3 SLC1A5 SLC25A12 SLC25A13 SLC25A24 SLC25A3 SLC27A2 SLC3A2 SLC7A5 SLIRP SLTM SMARCB1 SMARCC1 SMURF2 SND1 SNRNP200 SNRNP70 SNRPA1 SNRPB2 SNRPC SNRPD1 SNRPD2 SNRPD3
SNRPE SNU13 SOX15 SPATS2L SQOR SREK1 SRP14 SRP9 SRPRA SRPRB SRSF1 SRSF11 SRSF2 SRSF3 SRSF4 SRSF5 SRSF6 SRSF7 SSB SSBP1 SSR4 STAT3 STK3 STK4 STRAP
STXBP2 SUB1 SUN2 SUPT5H SURF4 SYMPK SYNCRIP SYNE1 TAF15 TARDBP TARS1 TARS2 TCP1 TDRD5 TECR TFAM TFB2M THBS1 THRAP3 TIAL1 TIMM50 TJP1 TMEM109 TMEM214 TMPO
TNFRSF1B TNPO1 TNPO2 TOP1 TOX4 TP53 TPP1 TRAF6 TRAP1 TRIM25 TRIM28 TRIM29 TRIP13 TRMT112 TRMT6 TRMT61A TSLIG3B TSR1 TUBA4A TUBAL3 TUBB TUBB1 TUBB3 TUBB4A TUBB8
TUFM U2AF1 U2AF2 U2SURP UBA1 UBA52 UBA7 UBC UBE3C UFL1 UQCRC2 USP10 USP15 USP39 USP7 UTP14A UTP23 UTP3 VARS1 VCP VDAC2 VPS35 WASHC5 WDR77 XPO1
XPO4 XPO7 XPOT XRCC4 XRCC5 XRCC6 XRN2 YARS2 YBX1 YBX3 YTHDF3 YWHAE ZC3H11A ZC3H15 ZC3H4 ZC3HAV1 ZCCHC3 ZCCHC8 ZFP91 ZFR ZMPSTE24 ZNF326 ZNF787 ZWILCH
